# neurotransmitter receptor complex

Organism: Homo sapiens
Source: Harmonizome dataset GO Cellular Component Annotations 2023
Set type: cellular component
Association: gene-cellular component associations from curated gene annotations
Measurement: association by literature curation

Genes (7):
HTR3C SHISA9 HTR3E GRID2 HTR3B HTR3A HTR3D

Link: http://amigo.geneontology.org/amigo/term/GO:0098878
